GO term: opsin binding
Species: Gallus gallus
Database: Gene Ontology annotations
Description: Binding to an opsin, any of a group of hydrophobic, integral membrane glycoproteins located primarily in the disc membrane of rods or cones, involved in photoreception.
Identifier: GO:0002046
Parent terms: is a protein binding
Aspect: molecular function
Evidence codes: IEA electronic annotation

Genes annotated directly (3):
- ARR3 (arrestin 3): enables, IEA
- IFT20 (intraflagellar transport 20): enables, IEA
- SAG (S-antigen visual arrestin): enables, IEA
